microRNA set: HOTTIP
Species: Homo sapiens
Database: miEAA, NPInter mature

microRNAs (7):
- hsa-miR-106a-3p
- hsa-miR-192-3p
- hsa-miR-199a-5p
- hsa-miR-199b-5p
- hsa-miR-204-3p
- hsa-miR-574-3p
- hsa-miR-9-5p
